# IL10RB

Organism: Homo sapiens
Source: miEAA, miRTarBase mature

microRNAs (25):
hsa-miR-143-3p hsa-miR-4708-5p hsa-miR-4638-5p hsa-miR-1289 hsa-miR-6741-3p hsa-miR-4294 hsa-miR-6879-3p hsa-miR-4770 hsa-miR-4309 hsa-miR-660-3p hsa-miR-6514-5p hsa-miR-5193 hsa-miR-6749-3p hsa-miR-4772-3p hsa-miR-4284 hsa-miR-3198 hsa-miR-6088 hsa-miR-4534 hsa-miR-129-5p hsa-miR-1247-3p hsa-miR-8082 hsa-miR-6890-3p hsa-miR-1304-3p hsa-miR-1307-3p hsa-miR-8055
